Ectoderm cells, Blood
Homo sapiens, singleCellBase

Papers: Controlled modelling of Human epiblast and amnion development using stem cells | Functional in vivo and in vitro effects of 20q11.21 genetic aberrations on hPSC differentiation
Tissue: Blood

Markers, PMID 31511693 (3):
PAX6, OTX2, SOX1

Markers, PMID 33122739 (2):
CALY GEAP
